resolution of meiotic recombination intermediates
Nakaseomyces glabratus CBS 138, Gene Ontology annotations

The cleavage and rejoining of intermediates, such as Holliday junctions, formed during meiotic recombination to produce two intact molecules in which genetic material has been exchanged.

Identifier: GO:0000712
Parent terms: is a meiosis I cell cycle process; part of reciprocal meiotic recombination
Aspect: biological process
Evidence codes: IEA electronic annotation

Genes annotated directly (2):
- CBF3D: acts upstream of or within, IEA
- TOP2 (DNA topoisomerase 2): acts upstream of or within, IEA
